ADISSP (Homo sapiens): relations recorded in curated interaction databases

ADISSP interacts with AACS (BioGRID) [PMID 35831314]; ARHGEF7 (BioGRID) [PMID 33961781]; BICD1 (BioGRID) [PMID 28718761]; BICD2 (BioGRID) [PMID 28718761]; CHEK2 (BioGRID) [PMID 35831314]; CLIC4 (BioGRID) [PMID 35831314]; CSK (BioGRID) [PMID 35831314]; DYNC1LI1 (BioGRID) [PMID 28718761]; EPB41L5 (BioGRID) [PMID 33961781]; FAM133A (BioGRID) [PMID 33961781]; FERMT2 (IntAct) [PMID 31413325]; HSPA1A (BioGRID) [PMID 32687490]; HSPA1B (BioGRID) [PMID 32687490]; HSPA7 (BioGRID) [PMID 32687490]; NUP50 (BioGRID) [PMID 35831314]; PHKB (IntAct/BioGRID/HPRD) [PMID 16189514]; PLEKHA4 (BioGRID) [PMID 31091453]; PPP1CA (IntAct/BioGRID) [PMID 26186194, 27173435, 27880917, 28330616, 28514442, 33961781]; PPP1CB (IntAct/BioGRID) [PMID 27173435]; PPP1CC (IntAct/BioGRID) [PMID 24366813, 26186194, 28330616, 28514442, 30344098, 33961781]; PPP1R3A (BioGRID) [PMID 24366813]; PPP1R7 (IntAct/BioGRID) [PMID 27173435]; PRKN (BioGRID) [PMID 35256949]; RALYL (IntAct/BioGRID) [PMID 16189514]; RNF139 (HPRD) [PMID 16189514].
ADISSP interacts with RNF4 (BioGRID) [PMID 29180619]; SEC31A (BioGRID) [PMID 35831314]; TERF2 (BioGRID) [PMID 20811636]; TMEM69 (BioGRID) [PMID 33961781]; TRIM67 (BioGRID) [PMID 36215168]; ZNF808 (BioGRID) [PMID 35831314].